positive regulation of calcium-mediated signaling
Schizosaccharomyces pombe, Gene Ontology annotations

Any process that activates or increases the frequency, rate or extent of calcium-mediated signaling.

Identifier: GO:0050850
Synonyms: positive regulation of calcium-mediated signalling; up regulation of calcium-mediated signaling; up-regulation of calcium-mediated signaling; upregulation of calcium-mediated signaling
Parent terms: is a regulation of calcium-mediated signaling; is a positive regulation of intracellular signal transduction
Regulates: positively regulates calcium-mediated signaling
Aspect: biological process
Evidence codes: IMP mutant phenotype

Genes annotated directly (2):
- pek1 (MAP kinase kinase Pek1): involved in, IMP PMID:16928959
- pmk1 (MAP kinase Pmk1): involved in, IMP PMID:16928959
